Organism: Mus musculus
Source: Gene Ontology annotations
Aspect: biological process
Evidence codes: IEA electronic annotation; ISO sequence orthology

Genes annotated directly (2):
- Cryab (crystallin, alpha B): involved in, ISO; IEA
- Nedd1 (neural precursor cell expressed, developmentally down-regulated gene 1): acts upstream of or within, ISO PMID:18207742

Further genes annotated to more specific terms (79):
Akap9, Arhgef1, Cav1, Ccdc57, Ccdc66, Ccn2, Ccsap, Cdk1, Cep192, Cfap100, Ckap2, Ckap5, Clasp1, Clasp2, Cnp, Cpap, Csnk1d, Cstpp1, Diaph3, Fbxo5, Fgf13, Golga2, Gorasp2, Gulp1, Haus2,
Hdgfl3, Htt, Katnb1, Kif18a, Kif18b, Kif19a, Kif24, Kif2b, Kif2c, Lrrc49, Map4, Map7d3, Mapre1, Mapt, Mark4, Mzt1, Nckap5, Nckap5l, Nde1, Ndel1, Nin, Pcnt, Rhoa, Rp1, Sgk1,
Slain1, Slain2, Slc39a13, Smn1, Ssna1, Stmn1, Stmn2, Stmn3, Stmn4, Stmnd1, Tpgs1, Tpgs2, Tppp, Tppp2, Tppp3, Tpx2, Trpv4, Ttll1, Tuba1a, Tubb1, Tubg1, Tubg2, Tubgcp2, Tubgcp3, Tubgcp4,
Tubgcp5, Tubgcp6, Wdr72, Zfp207

GO term: microtubule polymerization or depolymerization
Assembly or disassembly of microtubules by the addition or removal of tubulin heterodimers from a microtubule.
Identifier: GO:0031109
Synonyms: microtubule dynamics
Parent terms: is a microtubule cytoskeleton organization
Child terms with annotated genes: microtubule depolymerization (22); microtubule polymerization (59)
